PMC4875603 F4
Homo sapiens, Enrichr library PFOCR Pathways 2023

Study: PMC4875603
Set type: genes read from a pathway figure of a published paper
Resource: https://pfocr.wikipathways.org/

Genes (13):
BCL10, CD28, CSK, ELK1, FYN, GRB2, GRP, LAT, LCK, PTPN7, RAC1, SHB, TEC
